# Clamp (Chromatin-linked adaptor for MSL proteins)

Organism: Drosophila melanogaster
Source: TransmiR v3, ChIP-seq

Level 1: binding at a predicted promoter (186):
dme-mir-9374, dme-mir-2a-2, dme-mir-11182, dme-mir-281-1, dme-mir-313, dme-mir-4957, dme-mir-1010, dme-mir-4943, dme-mir-190, dme-mir-4968, dme-mir-9381, dme-mir-2279, dme-mir-4948, dme-mir-2b-2, dme-mir-4975, dme-mir-2491, dme-mir-1012, dme-mir-4913, dme-mir-2498, dme-mir-10, dme-mir-4967, dme-mir-9371, dme-mir-13b-2, dme-mir-263a, dme-mir-275,
dme-mir-967, dme-mir-14, dme-mir-3, dme-mir-6-3, dme-mir-310, dme-mir-5, dme-mir-4974, dme-mir-318, dme-mir-9384, dme-mir-33, dme-mir-9379, dme-mir-4911, dme-mir-12, dme-mir-13a, dme-mir-2c, dme-mir-4981, dme-mir-1006, dme-mir-4972, dme-mir-4951, dme-mir-9372, dme-mir-2497, dme-mir-284, dme-mir-8, dme-mir-79, dme-mir-999,
dme-mir-184, dme-mir-305, dme-bantam, dme-mir-3643, dme-mir-995, dme-mir-4958, dme-mir-316, dme-mir-308, dme-mir-2489, dme-mir-966, dme-mir-4977, dme-mir-973, dme-mir-13b-1, dme-mir-4971, dme-mir-4955, dme-mir-954, dme-mir-4973, dme-mir-4941, dme-mir-2281, dme-mir-2492, dme-mir-1013, dme-mir-4964, dme-mir-991, dme-mir-10404, dme-mir-306,
dme-mir-193, dme-mir-993, dme-mir-1005, dme-mir-4987, dme-mir-1007, dme-mir-4963, dme-mir-4969, dme-mir-4980, dme-mir-277, dme-mir-4965, dme-mir-1003, dme-mir-2b-1, dme-mir-4960, dme-mir-4984, dme-mir-125, dme-mir-92a, dme-mir-9a, dme-mir-9370, dme-mir-9383, dme-mir-996, dme-mir-312, dme-mir-4942, dme-mir-994, dme-mir-281-2, dme-mir-2500,
dme-mir-303, dme-mir-2494, dme-mir-4956, dme-mir-11, dme-mir-986, dme-mir-4, dme-mir-2283, dme-mir-9382, dme-mir-4954, dme-mir-2535b, dme-mir-1000, dme-mir-9377, dme-mir-100, dme-mir-4961, dme-mir-311, dme-mir-283, dme-mir-4985, dme-mir-4953, dme-mir-2493, dme-mir-278, dme-mir-4978, dme-mir-286, dme-mir-276a, dme-mir-309, dme-mir-279,
dme-mir-4970, dme-mir-3644, dme-mir-1, dme-mir-9388, dme-mir-4946, dme-mir-317, dme-mir-34, dme-mir-2495, dme-mir-3641, dme-mir-iab-8, dme-mir-3645, dme-mir-988, dme-mir-982, dme-mir-92b, dme-mir-972, dme-mir-1015, dme-mir-4983, dme-mir-282, dme-mir-1016, dme-mir-7, dme-mir-997, dme-mir-4944, dme-mir-315, dme-mir-375, dme-mir-4962,
dme-mir-965, dme-mir-252, dme-mir-6-1, dme-mir-9c, dme-mir-4914, dme-mir-974, dme-mir-1009, dme-mir-4952, dme-mir-9373, dme-mir-1008, dme-mir-6-2, dme-mir-2282, dme-mir-9369, dme-mir-4918, dme-mir-4912, dme-mir-304, dme-mir-970, dme-mir-929, dme-mir-4915, dme-mir-31b, dme-mir-2496, dme-mir-124, dme-mir-9380, dme-mir-992, dme-mir-iab-4,
dme-mir-4940, dme-mir-2a-1, dme-mir-9b, dme-mir-1001, dme-let-7, dme-mir-998, dme-mir-3642, dme-mir-9375, dme-mir-4949, dme-mir-307a, dme-mir-4910
